GO term: female gamete generation
Species: Caenorhabditis elegans
Database: Gene Ontology annotations
Description: Generation of the female gamete; specialised haploid cells produced by meiosis and along with a male gamete takes part in sexual reproduction.
Identifier: GO:0007292
Parent terms: is a gamete generation
Child terms with annotated genes: female meiotic nuclear division (24); ovulation (13); oogenesis (126)
Aspect: biological process
Evidence codes: IEA electronic annotation; IMP mutant phenotype

Genes annotated directly (3):
- sos-1 (Son of sevenless homolog): involved in, IMP PMID:10880441
- ima-3 (Importin subunit alpha-3): involved in, IMP PMID:11311162
- unc-116 (Kinesin heavy chain): involved in, IEA

Further genes annotated to more specific terms (150):
- cyp-31A3 (CYtochrome P450 family)
- egg-4 (Inactive protein-tyrosine phosphatase egg-4)
- sir-2.4 (NAD-dependent protein deacetylase sir-2.4)
- meg-1 (Protein meg-1)
- sec-61.G (Protein transport protein Sec61 subunit gamma)
- ran-1 (GTP-binding nuclear protein ran-1)
- meg-2 (Protein meg-2)
- msp-3 (Major sperm protein 3)
- mup-2 (Troponin T)
- zen-4 (Kinesin-like protein)
- csc-1 (Chromosome segregation and cytokinesis defective protein 1)
- cir-1 (CBF1-interacting co-repressor CIR N-terminal domain-containing protein)
- meg-3 (uncharacterized protein)
- rnp-1 (RNA-binding protein rnp-1)
- cdc-14 (Tyrosine-protein phosphatase cdc-14)
- msp-79 (Major sperm protein 77/79)
- gna-2 (glucosamine-phosphate N-acetyltransferase)
- fzy-1 (WD repeat-containing protein fzy-1)
- msp-81 (Major Sperm Protein)
- msp-36 (Major sperm protein 10/36/56/76)
- lag-1 (Suppressor of hairless protein homolog)
- msp-50 (Major sperm protein 19/31/40/45/50/51/53/59/61/65/81/113/142)
- msp-31 (Major sperm protein 19/31/40/45/50/51/53/59/61/65/81/113/142)
- msp-76 (Major sperm protein 10/36/56/76)
- msp-45 (Major sperm protein 19/31/40/45/50/51/53/59/61/65/81/113/142)
- wee-1.3 (Membrane-associated tyrosine- and threonine-specific cdc2-inhibitory kinase wee-1.3)
- meic-1 (Gamma-tubulin complex component)
- vab-1 (Ephrin receptor 1)
- csr-1 (Piwi domain-containing protein)
- Y59H11AM.1 (Major sperm protein)
- gsa-1 (Guanine nucleotide-binding protein G(s) subunit alpha)
- mei-1 (Meiotic spindle formation protein mei-1)
- ceh-18 (Homeobox protein ceh-18;POU domain protein)
- mep-1 (MOG interacting and ectopic P-granules protein 1)
- msp-64 (Major sperm protein 19/31/40/45/50/51/53/59/61/65/81/113/142)
- cyb-3 (G2/mitotic-specific cyclin-B3)
- aph-1 (Gamma-secretase subunit aph-1)
- Y59E9AR.1 (Major sperm protein)
- copz-1 (putative coatomer subunit zeta)
- cyp-31A2 (CYtochrome P450 family)
- msp-38 (Major sperm protein 38)
- orai-1 (Protein orai)
- sep-1 (Separin homolog sep-1)
- msp-33 (Major sperm protein 33)
- pptr-2 (Serine/threonine protein phosphatase 2A regulatory subunit)
- mbk-2 (Dual specificity tyrosine-phosphorylation-regulated kinase mbk-2)
- acy-4 (adenylate cyclase)
- phb-2 (Mitochondrial prohibitin complex protein 2)
- tag-250 (Putative protein tag-250)
- atx-2 (Ataxin-2 homolog;Sm domain-containing protein)
- cyb-2.1 (G2/mitotic-specific cyclin-B)
- msp-40 (Major sperm protein 19/31/40/45/50/51/53/59/61/65/81/113/142)
- ipp-5 (inositol-polyphosphate 5-phosphatase;putative type I inositol 1,4,5-trisphosphate 5-phosphatase)
- uba-1 (E1 ubiquitin-activating enzyme)
- lin-3 (EGF-like domain-containing protein;Protein lin-3)
- msp-152 (Major sperm protein 152)
- copb-2 (putative coatomer subunit beta')
- emb-8 (NADPH--cytochrome P450 reductase)
- msp-59 (Major sperm protein 19/31/40/45/50/51/53/59/61/65/81/113/142)
- msp-78 (Major sperm protein 78)
- cpg-2 (Chondroitin proteoglycan-2)
- cyb-2.2 (Cyclin N-terminal domain-containing protein)
- klc-1 (Kinesin light chain)
- msp-63 (Major sperm protein 63)
- riok-1 (Serine/threonine-protein kinase RIO1)
- dss-1 (putative 26S proteasome complex subunit dss-1)
- prg-1 (Piwi-like protein 1)
- spe-11 (Spermatocyte protein spe-11)
- vha-1 (V-type proton ATPase 16 kDa proteolipid subunit c 1)
- ptp-2 (Tyrosine-protein phosphatase non-receptor type ptp-2)
- itr-1 (Inositol 1,4,5-trisphosphate receptor itr-1)
- ani-2 (Anillin-like protein 2)
- rack-1 (Small ribosomal subunit protein RACK1)
- ego-1 (RNA-directed RNA polymerase)
- ppfr-1 (Serine/threonine-protein phosphatase 4 regulatory subunit 1)
- msp-49 (Major sperm protein 49)
- kca-1 (Kinesin Cargo Adaptor)
- C39D10.7 (Chitin-binding type-2 domain-containing protein)
- elpc-1 (Elongator complex protein 1)
- lip-1 (Dual specificity protein phosphatase lip-1)
- cdk-1 (Cyclin-dependent kinase 1)
- Y59E9AR.7 (Major sperm protein)
- oma-1 (CCCH-type zinc finger protein oma-1)
- plk-1 (Serine/threonine-protein kinase plk-1)
- asfl-1 (putative histone chaperone asf-1-like protein)
- phb-1 (Mitochondrial prohibitin complex protein 1)
- npp-10 (Nuclear pore complex protein Nup98)
- meg-4 (J domain-containing protein)
- arf-1 (ADP-ribosylation factor 1-like 2)
- tut-1 (Cytoplasmic tRNA 2-thiolation protein 1)
- rme-2 (EGF-like domain-containing protein)
- R02F2.4 (Chitin-binding type-2 domain-containing protein)
- mpk-1 (Mitogen-activated protein kinase mpk-1)
- klc-2 (Kinesin light chain)
- let-60 (Ras protein let-60)
- ule-1 (Chitin-binding type-2 domain-containing protein)
- inx-22 (Innexin)
- egg-3 (Protein tyrosine phosphatase-like protein egg-3)
- msp-113 (Major sperm protein 19/31/40/45/50/51/53/59/61/65/81/113/142)
- kgb-1 (GLH-binding kinase 1)
- atz-1 (Protein atz-1)
- msp-32 (Major sperm protein 32)
- msp-51 (Major sperm protein 19/31/40/45/50/51/53/59/61/65/81/113/142)
- npp-1 (Nucleoporin Nup54 alpha-helical domain-containing protein)
- rab-7 (Ras-related protein Rab-7a)
- msp-142 (Major sperm protein 19/31/40/45/50/51/53/59/61/65/81/113/142)
- nos-2 (Nanos-type domain-containing protein)
- cpg-1 (Chondroitin proteoglycan 1)
- inx-14 (Innexin-14)
- ife-1 (Eukaryotic translation initiation factor 4E-1;eIF-4F 25 kDa subunit)
- elpc-3 (Elongator complex protein 3)
- mek-1 (Dual specificity mitogen-activated protein kinase kinase mek-1)
- gskl-1 (Protein kinase domain-containing protein;Putative serine/threonine-protein kinase gskl-1)
- msp-19 (Major sperm protein 19/31/40/45/50/51/53/59/61/65/81/113/142)
- msp-57 (Major sperm protein 55/57)
- let-23 (Receptor tyrosine-protein kinase let-23;receptor protein-tyrosine kinase)
- msp-56 (Major sperm protein 10/36/56/76)
- msp-55 (Major sperm protein 55/57)
- egg-2 (LDL receptor repeat-containing protein egg-2)
- stim-1 (Stromal interaction molecule 1)
- snap-29 (Soluble NSF attachment protein 29)
- drh-3 (Helicase ATP-binding domain-containing protein)
- pgl-1 (Guanyl-specific ribonuclease pgl-1)
- emb-27 (Cell division cycle protein 16 homolog)
- ify-1 (Securin-like protein)
- ekl-1 (Tudor domain-containing protein)
- msp-65 (Major sperm protein 19/31/40/45/50/51/53/59/61/65/81/113/142)
- spas-1 (Spastin homolog)
- msp-10 (Major sperm protein 10/36/56/76)
- cyk-4 (Rac GTPase-activating protein 1)
- elli-1 (Enlarged germline granules protein 1)
- ccf-1 (CCR4-NOT transcription complex subunit 7)
- egg-1 (LDL receptor repeat-containing protein egg-1)
- let-711 (CCR4-NOT transcription complex subunit let-711)
- msp-53 (Major sperm protein 19/31/40/45/50/51/53/59/61/65/81/113/142)
- msp-77 (Major sperm protein 77/79)
- cbd-1 (Chitin-binding domain protein cbd-1)
- cyb-1 (G2/mitotic-specific cyclin-B1)
- pptr-1 (Serine/threonine-protein phosphatase 2A regulatory subunit pptr-1)
- rab-11.1 (Ras-related protein rab-11.1)
- egg-5 (Inactive protein-tyrosine phosphatase egg-5)
- nos-1 (Nanos-type domain-containing protein)
- csn-5 (COP9 signalosome complex subunit 5)
- spe-39 (Spermatogenesis-defective protein 39)
- vha-11 (V-type proton ATPase subunit C)
- ani-1 (Anillin-like protein 1)
- oma-2 (CCCH-type zinc finger protein oma-2)
- chs-1 (Chitin synthase chs-1)
- fbf-1 (Fem-3 mRNA-binding factor 1)
- glp-1 (glp-1/Notch intracellular domain)
